# adherens junction

Organism: Homo sapiens
Source: Harmonizome dataset GO Cellular Component Annotations 2023
Set type: cellular component
Association: gene-cellular component associations from curated gene annotations
Measurement: association by literature curation

A cell junction at which anchoring proteins (cadherins or integrins) extend through the plasma membrane and are attached to actin filaments. (Gene Ontology, GO_0005912)

Genes (151):
SORBS1, PCDHGB4, FERMT2, CCDC85A, MPP3, CRB1, CDH4, CTNNA1, CTNNA2, ANXA1, POF1B, PGM5, AJUBA, BMPR2, JAG1, HMCN1, PKP4, DLG3, FRS2, PARK7, CTNNB1, DLG4, CDH12, ALOX15B, ILF3,
CDH26, LDB3, CEACAM1, PDLIM1, RDX, EZR, VEGFA, CDH2, IGSF21, NECTIN3, AJAP1, PAK4, CDH1, FLOT1, PVR, SDCBP, CTNND2, LRRC7, MAGI1, FRMD4A, DLL1, PRICKLE4, CCDC85B, FLOT2, DLG2,
CNOT12, PARD3, CDH7, SF3B4, STXBP6, LIN7A, ARVCF, CAMSAP3, CDH11, PKP3, S100A11, CDH10, DCHS1, KIFC3, PLEKHA7, TRPV4, SH3BP1, PTPRM, CTNNA3, LIN7B, DSP, PPP1CA, EIF4G2, TMOD3, SHROOM1,
LIMD1, PDLIM4, CDCA3, CDH9, FAT2, CTNND1, CDH18, NDRG1, KLHL24, SHROOM2, VCL, NF2, PKP1, ESAM, CXADR, SMAD7, ZYX, LLGL2, DLG5, CDH6, LLGL1, MSN, CDH5, FRMD5, TJP1,
SHROOM3, CDH15, CDC42EP1, WNK3, CDH8, CNN3, JUP, SPTBN4, CDH3, JCAD, NECTIN1, MYO1E, PKP2, CDH17, AHI1, PLPP3, RND1, CYTH3, ANXA2, NECTIN2, SNAP23, SCRIB, CDC42EP4, WTIP, LIN7C,
CDH13, CCDC85C, APC, TLN1, PDLIM7, NIBAN2, PDLIM2, PDLIM3, SHROOM4, KRT18, CHAF1B, DLG1, PARD3B, ADD1, BAIAP2, TRIM29, PDLIM5, PALS1, NECTIN4, NOTCH1, BAIAP2L1, ACTB, FRMD4B, CDH22, CDHR3,
RAB10

Link: http://amigo.geneontology.org/amigo/term/GO:0005912
